# negative regulation of circadian sleep/wake cycle, sleep

Organism: Rattus norvegicus
Source: Gene Ontology annotations
Aspect: biological process
Evidence codes: IDA direct assay

Any process that stops, prevents or reduces the duration or quality of sleep, a readily reversible state of reduced awareness and metabolic activity that occurs periodically in many animals.

Genes annotated directly (3):
- Drd1 (dopamine receptor D1): involved in, IDA PMID:12944496
- Adora1 (adenosine A1 receptor): involved in, IDA PMID:16109808
- Drd2 (dopamine receptor D2): involved in, IDA PMID:12944496

Further genes annotated to more specific terms (4):
Ptger4 Ptger1 Ada Ghrl

Identifier: GO:0042321
Synonyms: down regulation of circadian sleep/wake cycle, sleep; down-regulation of circadian sleep/wake cycle, sleep; downregulation of circadian sleep/wake cycle, sleep; negative regulation of sleep
Parent terms: is a negative regulation of circadian rhythm; is a regulation of circadian sleep/wake cycle, sleep; is a negative regulation of behavior
Regulates: negatively regulates circadian sleep/wake cycle, sleep
Child terms with annotated genes: negative regulation of circadian sleep/wake cycle, REM sleep (2); negative regulation of circadian sleep/wake cycle, non-REM sleep (3)
